microRNA set: semi-lunar valve development (GO:1905314)
Species: Homo sapiens
Database: miEAA, GO Annotations indirect mature

microRNAs (51):
hsa-miR-135b-5p, hsa-miR-129-5p, hsa-miR-4693-5p, hsa-miR-6800-3p, hsa-miR-128-3p, hsa-miR-92b-3p, hsa-miR-26b-5p, hsa-miR-4676-3p, hsa-miR-3615, hsa-miR-519d-3p, hsa-miR-490-5p, hsa-miR-19b-3p, hsa-miR-100-5p, hsa-miR-302c-3p, hsa-miR-892c-3p, hsa-miR-27a-3p, hsa-miR-181d-5p, hsa-miR-130a-3p, hsa-miR-93-5p, hsa-miR-181c-5p, hsa-miR-135a-5p, hsa-miR-20a-5p, hsa-miR-181b-5p, hsa-miR-153-3p, hsa-miR-32-5p,
hsa-miR-20b-5p, hsa-miR-215-5p, hsa-miR-302d-5p, hsa-miR-125b-1-3p, hsa-miR-4772-3p, hsa-miR-4716-5p, hsa-miR-7-5p, hsa-miR-6787-3p, hsa-miR-6736-3p, hsa-miR-1304-3p, hsa-miR-92a-3p, hsa-miR-17-5p, hsa-miR-21-5p, hsa-miR-181a-5p, hsa-miR-106b-5p, hsa-miR-93-3p, hsa-miR-6890-3p, hsa-miR-103a-2-5p, hsa-miR-192-5p, hsa-miR-548c-3p, hsa-miR-19a-3p, hsa-miR-100-3p, hsa-miR-452-5p, hsa-miR-302b-5p, hsa-miR-27b-3p,
hsa-miR-550b-3p
